Organism: Homo sapiens
Source: Orphanet rare diseases and associated genes

Associated genes (1):
- NEB (nebulin): disease-causing germline mutation(s), PMID:17525139

Disease: Autosomal recessive distal nebulin myopathy
Distal nebulin myopathy is a rare, slowly progressive, autosomal recessive distal myopathy characterized by early onset of predominantly distal muscle weakness and atrophy affecting lower leg extensor muscles, finger extensors and neck flexors. Muscle histology does not always show nemaline rods.
Identifier: ORPHA:399103
Parent terms: is a Autosomal recessive distal myopathy
